# Abnormal Seminiferous Tubule Epithelium Morphology MP:0011750

Organism: Mus musculus
Source: Enrichr library MGI Mammalian Phenotype Level 4 2024
Set type: genes associated with a phenotype
Resource: http://www.informatics.jax.org/

Genes (53):
Kpna6 Dnmt3l Tsc22d3 Mex3b Xpa Ggnbp2 Bcl2l2 Tssk3 Rnf8 Brip1 Sirt1 Ahr Tex19.1 Lztfl1 Wfs1 Sox8 Ptp4a2 Actl7b Lipe Ggnbp1 Bglap Stk35 Fshr Katnal1 Kcnj6
SIAH1 Spast Egr4 Fbxo38 Rbp1 Map7 Septin12 Bsg RHOXF1 Clpp Nf1 Bmi1 Setx Foxa3 Hmga1 Orai1 Spata6 Nr0b1 Esr1 Lgr4 Cyp19a1 Arsa Elmo1 Epb41l2 Bmp8b
Rnf138 Strbp Abca1
